Gene set: WP_HIPPO_YAP_SIGNALING
Species: Homo sapiens
Database: MSigDB 2026.2.Hs, WikiPathways
Description: Hippo YAP signaling
Exact source: WP4537

Members (22):
MAP4K4, MST1, CXCL10, MAP4K2, MINK1, LATS1, WWTR1, NF2, TEAD2, MAP4K3, SAV1, RASSF1, YAP1, TNIK, STK38L, STK3, MAP4K1, TEAD1, TEAD3, LATS2, TEAD4, NDRG1
